# extrinsic component of postsynaptic early endosome membrane

Organism: Macaca mulatta
Source: Gene Ontology annotations
Aspect: cellular component
Evidence codes: IBA biological aspect of ancestor

The component of the postsynaptic early endosome membrane consisting of gene products and protein complexes that are loosely bound to one of its surfaces, but not integrated into the hydrophobic region.

Genes annotated directly (1):
- GRIPAP1 (GRIP1 associated protein 1): is active in, IBA

Identifier: GO:0098998
Parent terms: is a extrinsic component of postsynaptic endosome membrane; part of postsynaptic early endosome membrane
